Organism: Homo sapiens
Source: TargetScanHuman 8.0
Method: default predictions from seed matches in 3' UTRs; a lower score predicts stronger repression

Cumulative weighted context++ score -0.4 or lower (36):
- ADPGK (ADP dependent glucokinase)
- AL162407.1
- ALG10B (ALG10 alpha-1,2-glucosyltransferase B)
- ANKRD7 (ankyrin repeat domain 7)
- C4orf33 (chromosome 4 open reading frame 33)
- CADM2 (cell adhesion molecule 2)
- CAMTA1 (calmodulin binding transcription activator 1)
- CCNG2 (cyclin G2)
- CDC42SE2 (CDC42 small effector 2)
- GABRA1 (gamma-aminobutyric acid type A receptor subunit alpha1)
- GNG4 (G protein subunit gamma 4)
- GRHL3 (grainyhead like transcription factor 3)
- H3-3A (H3.3 histone A)
- HYCC2 (hyccin PI4KA lipid kinase complex subunit 2)
- ID4 (inhibitor of DNA binding 4)
- LIN7C (lin-7 cell polarity scaffold C)
- LPP (LIM domain containing preferred translocation partner in lipoma)
- LYRM7 (LYR motif containing 7)
- NDUFAF7 (NADH:ubiquinone oxidoreductase complex assembly factor 7)
- NEGR1 (neuronal growth regulator 1)
- NSG1 (neuronal vesicle trafficking associated 1)
- PCBP2 (poly(rC) binding protein 2)
- PHF2 (PHD finger protein 2)
- PRPS2 (phosphoribosyl pyrophosphate synthetase 2)
- RAPGEF4 (Rap guanine nucleotide exchange factor 4)
- SH3BGR (SH3 domain binding glutamate rich protein)
- SLC35A3 (solute carrier family 35 member A3)
- SLC4A4 (solute carrier family 4 member 4)
- SMC5 (structural maintenance of chromosomes 5)
- SOSTDC1 (sclerostin domain containing 1)
- SPATA9 (spermatogenesis associated 9)
- TCIM (transcriptional and immune response regulator)
- TMEM100 (transmembrane protein 100)
- TMEM69 (transmembrane protein 69)
- TTC39A (tetratricopeptide repeat domain 39A)
- UMAD1 (UBAP1-MVB12-associated (UMA) domain containing 1)

Score from -0.4 to -0.2 (151):
ABCE1, ADGRG2, ADK, AKIRIN1, AKT3, ALG10, ANTXR2, ANXA5, APPL1, ARHGAP15, ATF2, BCAR3, BOLA3, C7orf25, CARMIL1, CCNG1, CITED2, CLVS2, CMAS, COPS7B, CREB1, CREBL2, CRK, CSN2, CUL1,
CUL2, CXCL1, CYP24A1, DCX, DERL2, DGKH, DKK2, DOCK10, DUS4L, DUSP5, EBF1, EBF3, ECHDC3, EIF2AK2, FAM89A, FBXL5, GLS, GPATCH1, GPR63, GPR85, GRAMD1C, HAPLN1, HNRNPL, HNRNPUL2, HOMER3,
HOOK3, HSPB8, IL24, IMPA1, INHBA, IRF1, IRF2BPL, ITGB3BP, KCNH6, KCNJ15, KCNN3, KIF2A, KLHL14, LRRCC1, LRRTM3, MACIR, MAP3K2, MAP3K5, MAP4K3, MBNL3, MLANA, MPP3, MRE11, MRTFB, MZT1,
NAA30, NCKAP1, NDRG3, NEK3, NHLRC2, NSDHL, NUCLEOLIN, ORC2, PABPC1L2A, PABPC1L2B, PACS2, PAQR3, PARK7, PARM1, PARP16, PHLDA1, PNO1, PPP1R1C, PRDM10, PRDM6, PRELID3B, PRKAB1, PRKG1, RAB30, RALB,
RANBP3L, RAP2A, RBM7, RFX6, RHOJ, RHOQ, RNF34, RP5-1052I5.2, RP6-24A23.6, RRM1, RTKN2, RUNX2, RWDD4, SCGB2A1, SEC62, SERPINB10, SERTAD3, SLC17A6, SLC30A6, SMAD9, SMURF2, SOCS3, SOX30, SPTSSA, SRSF1,
SS18L1, STARD3NL, STXBP6, SUMO2, TACR3, TAOK1, TBCEL, TDRD6, TEDDM1, TENT2, TMEM248, TMEM252, TMEM255A, TMEM37, TNC, TSC22D2, UBE2K, VIRMA, XKR4, YAF2, YOD1, ZFHX4, ZFP1, ZMAT4, ZMYM2,
ZNF281

Score weaker than -0.2, or not scored (773):
AAK1, ABCB11, ABL2, ACADSB, ACER3, ACO1, ACO2, ACOT13, ACVR2A, ACVR2B, ADAMTS17, ADAMTS3, ADAMTS5, ADGRL2, ADRA2B, AFAP1L2, AFF1, AFF3, AFF4, AFG2A, AGAP1, AGO4, AGPAT5, AHR, AHSA2P,
AIDA, AK4, AL021546.6, AL626787.1, AMPD3, ANGEL2, ANKH, ANKRD13C, ANKRD52, ANP32E, ANXA11, AP000708.1, AP1G1, AP2B1, AP3S2, AP5M1, APC, APH1B, ARHGAP12, ARHGAP42, ARHGEF39, ARID1A, ARID2, ARMC10, ARPIN-AP3S2,
ARSB, ARSJ, ASPN, ASXL1, ATAD2, ATG14, ATL2, ATM, ATP11A, ATP1B4, ATP5MC3, ATP8A2, ATP8B2, ATXN7L1, AVL9, AXIN1, BAZ2B, BBX, BCAT1, BCL11B, BCL7A, BCLAF3, BMAL1, BMI1, BMP1,
BMP2, BMPR1B, BNC2, BNIP2, BPTF, BRAP, BRD4, BROX, BTAF1, BTBD3, BTBD7, BTRC, C11orf91, C1QL3, C8orf44-SGK3, CAB39, CALM1, CAMSAP2, CAND1, CAPRIN1, CAPS, CASD1, CASK, CASP9, CBX5,
CCDC148, CCDC171, CCDC178, CCDC88A, CCDC9B, CCNJ, CD109, CD180, CD302, CD84, CDC42EP3, CDH10, CDH6, CDK13, CDV3, CDYL2, CEMIP, CEP162, CERS6, CFL2, CHD2, CHD9, CHIC1, CHORDC1, CHRDL1,
CLCN3, CLINT1, CLOCK, CLSTN2, CLUH, CMC1, CNNM2, CNNM3, CNTFR, COL17A1, COL25A1, COL4A4, COLEC10, COMMD3-BMI1, CORO1C, CPEB4, CPLANE1, CRACD, CREB3, CREBRF, CREBZF, CRNKL1, CSE1L, CSNK1A1, CSRNP2,
CSTF2, CTBP2, CTD-2228K2.5, CTDSPL2, CUL3, CXCL2, CYFIP1, CYFIP2, CYP1A2, DACH1, DCP2, DCUN1D1, DCUN1D4, DCUN1D5, DDHD1, DDX52, DDX6, DEF6, DENND4C, DENND6A, DGCR2, DGKB, DHTKD1, DHX30, DICER1,
DIP2B, DLG5, DLX5, DNAJB14, DNAJB4, DNAJC10, DNAJC21, DNM1L, DNMT3A, DOCK9, DORIP1, DPM1, DR1, DST, DUOX2, DVL3, DYNLL2, DYRK1A, DYRK2, E2F3, E2F7, EBF2, EDN1, EDNRA, EGR3,
EIF4E, EIF5A2, ELK4, ELL2, ELMOD1, EML5, EMSY, EN2, EP300, EPB41, EPB41L1, EPC2, EPHA7, EPHB2, ERMP1, ESR1, ETF1, ETS1, ETS2, ETV1, EVI2B, EXT1, FAM114A1, FAM117B, FAM131A,
FAM135B, FAM13B, FAM168A, FAM3C, FANCB, FAT1, FAT3, FBXO30, FERRY3, FIGN, FKBP5, FLRT3, FMNL2, FNIP1, FOSL2, FOXK1, FOXK2, FOXN1, FOXN2, FOXP1, FOXP2, FRK, FRRS1L, FTSJ3, FUBP3,
FYN, GABARAPL1, GABBR2, GAD2, GALNT1, GALNT15, GAN, GATC, GHR, GHSR, GLCCI1, GLI3, GMFB, GNAQ, GON7, GPAT4, GPC4, GPR155, GPR180, GPR75, GPRC5B, GRIN2B, GRM4, GRSF1, GUCY1A2,
GUF1, GXYLT1, GXYLT2, H2AJ, HADHB, HARBI1, HAT1, HBEGF, HDAC1, HDAC9, HDX, HECTD1, HES1, HEYL, HMGA2-AS1, HNRNPAB, HOXD3, HPS3, HSPA5, IAH1, IER5, IER5L, IGFBP5, IKZF3, IL1RAPL1,
ING1, INSIG1, INSYN2B, IRAG1, IRF4, IRS1, IRS2, ISCA2, ISL2, ITGA2, IVD, IVNS1ABP, JARID2, JCAD, JOSD1, KAT6A, KAT6B, KAZN, KCMF1, KCNB1, KCNK10, KCNQ3, KCTD16, KCTD9, KDELR1,
KDF1, KDM2A, KHDRBS1, KIAA0930, KIF21B, KLHL11, KLHL15, KMO, KMT2C, KPNA1, KPNB1, KRT1, KRT35, KRT85, KYNU, LANCL3, LARP1B, LASP1, LCLAT1, LCOR, LDHD, LINC03040, LIX1L, LMBRD2, LMNB2,
LMO4, LNX2, LPIN1, LPO, LRATD1, LRRC28, LRRC40, LTBP1, LY75, LY75-CD302, LYSET, MACO1, MACROD2, MAFK, MAN1A2, MAP3K1, MAP3K21, MAP4K4, MAPK10, MAPK6, MAPK8, MAPT, MARCHF3, MARVELD2, MATR3,
MBD5, MBNL1, MBNL2, MCOLN2, MCTP1, MCTS1, MED13L, MED14, MEF2D, MEGF11, MEIS1, MEIS2, MFN1, MGAT3, MIA3, MICAL2, MIDN, MINDY2, MLXIP, MMAB, MMP24, MMS22L, MON2, MOSPD1, MPZ,
MSANTD4, MSI2, MSL1, MTCH2, MTERF2, MTRF1, MXI1, MYEF2, MYLK, MYO1E, MYO5A, MYPN, NAA15, NAA50, NALF1, NAPEPLD, NARS1, NAV3, NBEA, NCALD, NCOA2, NECAB1, NEDD4L, NEDD9, NEMF,
NETO2, NFIB, NFIL3, NFYA, NIPAL2, NKD1, NKRF, NLK, NMNAT2, NOLC1, NOTCH2, NOVA1, NPR3, NR1D2, NR2F2, NR4A3, NRG2, NRK, NUAK1, NUDT21, NUFIP2, NUP37, NXPH1, NXPH3, ONECUT3,
OPA1, OR1L8, OSBPL1A, OSBPL8, OTUD7A, OVOL1, PANK1, PANK3, PAPSS2, PCDH17, PDAP1, PDE4D, PDGFD, PEX5L, PHACTR4, PHF12, PHF19, PHLDA3, PIK3CA, PIN4, PITX2, PLAA, PLAGL2, PLCXD3, PLD1,
PLEKHG3, PLG, PLPP3, PLSCR1, PLXDC2, PLXNA4, POFUT4, PON2, PPARGC1B, PPM1D, PPP1CB, PPP1R12A, PPP6R3, PPTC7, PRICKLE2, PRKAA2, PRKCA, PRKCB, PRKCI, PRORP, PROSER1, PRPF19, PRRG4, PSMG1, PSPC1,
PTBP2, PTBP3, PTCH1, PTP4A1, PTPN3, PTPRN, PUM2, PXDN, QTMAN, RAB10, RAB27B, RABEP1, RANBP3, RAP1A, RAP1GAP2, RAPGEF1, RASAL2, RASEF, RAVER2, RBM20, RBM24, RBM39, RBM47, RBMS1, RECQL,
RELCH, RER1, REV1, REV3L, RFX7, RGS17, RIMKLA, RIMS1, RIMS4, RLIM, RMND5A, RNASEH2B, RNF111, RNF115, RNF26, ROBO1, ROBO2, ROR1, RPGRIP1L, RPL37, RPP14, RPRM, RPS6KA3, RPS6KA5, RSBN1,
RTN2, RTTN, RUBCNL, RUNX1T1, S100PBP, SALL1, SAMD15, SAR1B, SCN1A, SCN3B, SEL1L, SEMA3A, SEMA3G, SEMA4G, SEMA5A, SEMA6A, SESTD1, SETBP1, SFRP1, SFXN5, SGK3, SGMS1, SGMS2, SGTB, SHC3,
SHH, SHISA2, SIK1, SIK2, SIM1, SIX4, SLAIN2, SLC12A2, SLC23A2, SLC25A33, SLC29A1, SLC30A7, SLC39A10, SLC39A9, SLC4A8, SLC5A3, SLC60A2, SLC6A6, SLC7A14, SLC8A1, SLC9A7, SLF1, SMAD5, SMC2, SMIM14,
SMLR1, SMURF1, SNAI2, SNIP1, SNTB2, SNX24, SOCS6, SOS1, SOX6, SP140, SP4, SP9, SPAG9, SPARC, SPATA13, SPATS2, SPCS1, SPEN, SPICE1, SPIRE1, SPRY3, SRA1, SRC, SREK1, SRI,
SRSF10, ST13, ST8SIA2, ST8SIA4, ST8SIA5, STAG2, STEAP4, STK17B, STN1, STRBP, STRN, STX16, STYK1, SUPT3H, SUSD6, SYNC, SYNCRIP, TADA1, TADA2B, TAF3, TAF5, TAL2, TARDBP, TBC1D9B, TCF12,
TCF4, TEFM, TENM1, TENT4B, TESK2, TFAP2B, TFCP2L1, TFDP2, TFF3, TGFB2, TGFB3, TGFBR2, THBS2, THRB, THSD7A, TIAL1, TLK1, TLL2, TMED8, TMEM167A, TMEM170A, TMEM184C, TMEM192, TMEM242, TMOD2,
TNFSF15, TNPO1, TNRC6B, TNRC6C, TOGARAM2, TOX3, TP53INP1, TP53RK, TPD52, TPH1, TPT1, TRAT1, TRIM33, TRIM71, TRMT1L, TRPS1, TRPV3, TSC22D1, TSKU, TSPAN6, TSR1, TTLL7, TWF1, TYRO3, TYRP1,
TYW5, UBD, UBN2, UBP1, UBR1, UCHL5, UGCG, UHMK1, UPF2, USP15, USP3, USP49, USP8, USP9Y, VAMP1, VAPA, VAV3, VCAN, VCPIP1, VEGFC, VGLL4, VPS37A, VSNL1, VTCN1, VTI1A,
VWA3B, WAC, WDR1, WDR37, WDR41, WDR82, WIPF2, WIZ, WNT2B, WRNIP1, WWC2, WWC3, XKR7, XPO4, XRN2, YARS2, YTHDF3, YWHAQ, ZBED3, ZBTB20, ZBTB46, ZBTB7B, ZC3H12D, ZC4H2, ZCCHC14,
ZDHHC20, ZEB1, ZEB2, ZFP62, ZFYVE9, ZHX3, ZIC1, ZMIZ1, ZMYM4, ZMYND11, ZNF148, ZNF197, ZNF207, ZNF292, ZNF423, ZNF462, ZNF532, ZNF597, ZNF608, ZNF70, ZNF703, ZNF891, ZNRF3

microRNA family: miR-203a-3p.1 (seed GAAAUGU)
Members: hsa-miR-203a-3p.1 UGAAAUGUUUAGGACCACUAG
